Gene list: HP_RECURRENT_BRONCHITIS
Species: Homo sapiens
Database: MSigDB 2026.2.Hs, Human Phenotype Ontology
Description: Recurrent bronchitis. An increased susceptibility to bronchitis as manifested by a history of recurrent bronchitis. [https://orcid.org/0000-0002-0736-9199, ISBN:0199747725, PMID:28261574]
Exact source: HP:0002837

Members (35):
ATM, CD19, CD79A, CD79B, CFAP221, CFAP54, CR2, DNAAF1, DNAI1, DNAJB13, DOCK11, DPP9, DRC4, GNPTAB, ICOS, ICOSLG, IL10RB, IL17RA, IL2RG, MAGT1, MGP, NBN, NFKB2, NHEJ1, RFX7,
RNU4-2, RPGR, SEC61A1, SGSM3, SMARCA2, TAFAZZIN, TAP1, TNFRSF13B, TNFRSF13C, USP26
